Organism: Homo sapiens
Source: Harmonizome dataset DISEASES Text-mining Gene-Disease Association Evidence Scores
Set type: disease
Association: gene-disease associations from automated text-mining of biomedical literature
Measurement: association by text-mining

Genes (20):
APOLD1, GRHL1, ZNF135, MBL2, ENG, MAPK1, PMS2, IL10, SMUG1, MMP7, NRAS, MSH6, KRAS, IL5, HRAS, KRT20, MSH2, IL6, MLH1, FASLG

Set: rectosigmoid junction cancer
